GO term: transepithelial ammonium transport
Species: Rattus norvegicus
Database: Gene Ontology annotations
Description: The directed movement of ammonium ions from one side of an epithelium to the other.
Identifier: GO:0070634
Parent terms: is a transepithelial transport; is a nitrogen compound transport
Aspect: biological process
Evidence codes: IEA electronic annotation; ISO sequence orthology; ISS sequence or structural similarity

Genes annotated directly (5):
- Slc12a2 (solute carrier family 12 member 2): involved in, IEA; ISO
- Rhbg (Rh family B glycoprotein): involved in, IEA; ISO
- Rhcg (Rh family, C glycoprotein): involved in, ISS; ISO
- Slc12a1 (solute carrier family 12 member 1): involved in, ISS
- Slc9a4 (solute carrier family 9 member A4): involved in, ISS; ISO
